Organism: Homo sapiens
Source: Harmonizome dataset Klijn et al., Nat. Biotechnol., 2015 Cell Line Gene Expression Profiles
Set type: cell line
Association: gene-cell line associations by differential expression of gene across cell lines
Measurement: gene expression by RNA-seq

High expression (1641):
PIH1D2 ALG9 ANKRD37 CFAP68 ITGB1BP1 NOTCH2NLA CPSF3 C12orf76 RDH14 BMP8A NT5C1B-RDH14 TEC ODAD1 WDR35 NBPF15 FDXACB1 MCEE ARHGAP30 GPHRA BTN2A2 PEX11B RNPC3 GIPR TMCO1 NBPF8
NFXL1 HYCC2 SMC6 LINC01530 GEN1 CALCOCO1 CASP10 GLDC NLRP1 ANKZF1 PAQR6 RIOX2 GSTM2 DLAT IL16 ZFC3H1 PRORSD1P INO80D CBLN3 SP140L KDM3A MON2 TTC32 TADA1 RASA3
TPP2 CFAP126 ACAD8 LOC155060 AMY2B SIK2 POLR3GL NBPF12 ARNT CARF MSANTD4 BMP8B LAPTM4A SIK3 LOC100506276 APOBEC3D TRIM52 PI4KB RBM44 FBXO48 CD4 EZH1 DRC2 LIX1L ZDHHC11
GIGYF2 MIR641 RAF1 STS FBXO41 TMEM18 CCNG1 LOC100147773 PDP2 SAXO4 GORAB EEF1G CREBRF ZNF830 TOMM40L SNORD94 SESN1 PTCD3 SEC24D EEF1B2 TTC31 INCA1 TMEM161B PGBD4 SDC1
SETDB1 ZNF174 LDLRAP1 PAN2 SLC23A1 MANEA BLOC1S5-TXNDC5 ANKRD34A CPAP NR1I3 ZBTB26 TMEM39A ATXN1L VWA8 COPA UCK2 FASTKD1 FDX1 GATAD2B LOC100288069 RFX5 SIDT1 SNORD59B ACP1 UFSP2
C2orf42 NRSN2-AS1 SLC25A36 ZEB1-AS1 RASA2 LOC283693 C1RL-AS1 GCNA ANKHD1 CTSS LOC100134822 DNAH1 ANKHD1-EIF4EBP3 PPM1L LOC100506472 LOC642441 SDHC RNASEH1 ANKMY1 DCAF8 NT5C1B TXNIP MT-TC MINDY1 MSTO2P
MT-TY GOLPH3L MIR570 RNF115 MTRR ARSG LIMD1-AS1 GFM2 MIR4453HG CTC1 SDHAP1 YWHAQ KCND1 PRUNE1 NBPF10 LOC100294341 RPL23A ARL17A DIS3L2 ZNF791 RNF122 SDCBP2-AS1 CLK2 RBM12B-AS1 ZNF490
PREB STARD5 THYN1 KCNQ1OT1 LOC100507071 CASP8 LINC01347 LIMD1 LINC00938 CCNT1 COPS7B LOC100129104 BTN2A3P TPT1-AS1 KIAA1217 GNRHR2 ZNF852 SNORD59A CLYBL RBM8A ZDBF2 TMEM198B B4GALT3 KHDC4 TTC21A
COG6 ZBTB32 FRYL TMEM161B-DT AUH LOC100131373 DNAJC3-DT USP28 PLEKHM1P1 LINC00539 GTF3C3 PPFIA4 STK16 ZNF160 MIR3658 QARS ABHD1 RAB37 WDR48 ATP8B2 GOLGA2P7 RBM26-AS1 MARS2 LMBR1L MIR4315-2
ANKRD49 LOC100270804 ZNF460 LETMD1 USP21 UTP14C MIR555 HMGA1P4 RBM5-AS1 POLR3C YY1AP1 UFL1 LGMN GON4L BET1L RNMT NLGN3 DGKD VPS26B NBAS GNG7 DIXDC1 NKPD1 DICER1-AS1 IST1
ALG11 LNP1 DNHD1 LOC100134091 MCPH1 HINFP SNORD38B SNAI3-AS1 SNORA60 LOC202181 LAMB2P1 MRPL10 ARHGEF2 AGK TP53INP1 EIF2AK3 ASB8 BTN3A1 ATP6V1C2 LOC440300 TMEM44-AS1 NDUFS2 CERS2 LOC100130691 ERN1
JRKL PYROXD2 EFNA4 FBXO38 LCAT THSD1P1 EIPR1 CLUHP3 SERPINF1 ZNF654 EIF4B SOS1-IT1 AANAT RBM26 MSTO1 ODAD4 ZDHHC11B LOC644656 SNORD81 FAHD2A ALDH8A1 ATF2 ELL2 SEMA4A NDUFA10
BAK1 PBXIP1 BTAF1 LOC400927 BTN3A2 BNIPL LINC00957 WNT10B HNRNPLL SNORA75 TMEM143 LOC642423 DCST2 ACSS1 TXK SFXN4 RPL26 MCL1 ALDOC WDPCP IGBP1 CIRSR SUB1 SNORA70 RPL37A
GP1BA TIGD1 ARMC2 PHYKPL CLK1 GHRLOS BMP6 ASIC3 LOC100652768 PPP1R3E LCT DDX1 LOC100506746 MIRLET7D SLC25A42 FBH1 FRG1BP TBC1D3 PDXDC2P TMOD4 ATP6V0A1 SPIN2A LMLN TTN SLAIN2
ZNF808 LUC7L3 FMNL1 AVIL NHLRC3 HERPUD1 SIRT4 SPAG4 PPIEL DNAH6 SSR2 NBPF11 CTDSP2 PDK1 SEMA3F-AS1 GSDMB ENSA ANKDD1A TTC41P CLEC2D MIR570HG MBD1 CRYBG3 RPUSD4 CD160
NICN1 TECTA RUSC1-AS1 HMBOX1 GLT8D1 INSR PPOX LINC00847 LOC100133331 MIR635 SNORD14D MIR497HG EML6 TET1 GUCA1B RASA4B CAMK1D PNRC1 HNRNPA1L2 REM2 CRTC2 RASA4 ZC3H11A C1orf54 HEATR5B
LOC100129924 ANKRD36B PARGP1 LOC654841 PEX19 SELPLG PLEKHM3 LOC401320 GBE1 MEI1 EPCIP-AS1 PTPN6 HSP90B3P AMPD3 KIAA1328 NECTIN1 HAX1 DKFZP586I1420 MIR5047 SNHG21 SLC35E2A IFNAR2 TTLL3 RAB36 PHF7
OLMALINC RPL14 MFSD8 LPIN1 PGPEP1 TNFAIP3 IRF2 SIDT2 RNF113A POLR2J3 APOBEC3F IFNAR1 BAZ2A PFKFB4 SNORD10 AOC3 POGZ NHEJ1 RPL13A NNT RBM12B B3GNT4 CDC42SE1 SNORA55 NCR3LG1
MRPS21 PFKM TTC28 OXNAD1 APRG1 PRKAB2 TIFA DNAJC27 TMEM169 RDH13 AGAP6 MINAR1 HSD17B7 TAPBPL POLR2J2 SNORD14C KCNN3 CCDC32 SNORA48 FAM117A CNOT6L ING4 BCL2 CCDC174 OGT
LOC100049716 ANKRD12 HBS1L TTN-AS1 FLACC1 CHD2 LOC100506713 PDE7A P2RX5 N4BP2L1 HEMK1 OSTC FAM86FP MGAT3 RPL23P8 TMEM101 TMEM258 DERL3 RAD51-AS1 UFC1 MSL2 KDM5A PRR4 TARS2 GUSBP11
RORA ZNF44 CLK4 GOLGA6L5P ZBTB39 METTL18 CYTH1 MRPS25 GALK2 MIR611 EMP3 PUS7L DNAJC27-AS1 NDUFS1 AASDHPPT PSMD6-AS2 TMEM214 PRKD2 GLCCI1 HCP5 MIR600HG SCYL3 POGK ARHGEF9 TBCEL
POLR3D RBM5 LOC645513 ZNF493 FKBP11 NOMO2 LOC100507131 LOC100131564 PATL2 ESCO1 CRY2 A1BG-AS1 MDM2 PPM1M FOXN3 CBX7 RBP5 LOC100128288 ZNF263 COLQ LINC01126 PLAG1 COL4A3 CHMP7 CPEB4
USF1 ZNF709 LOC646471 MIR4426 DDN MPHOSPH10 BCKDHA STX18-AS1 HOOK3 ASH1L-AS1 POTEKP WIPI1 MIR210HG SMCHD1 SNX18 SF3B1 ZBTB21 IZUMO4 NCOA3 TEKT4P2 GAS5 MEF2D MYCBP2 VPS11 NUDT17
ANKRD16 RPL32P3 BCL2L11 LOC339666 PDIK1L GUSB IGIP RGL4 NFX1 C3orf62 LINC00852 STKLD1 BACC1 METTL13 RPS25 SDHAP3 TXNDC5 LOC100272217 SDHAP2 SENP7 POLG2 PYGO2 AOC2 TRAF3IP3 SNX25
ADAM22 MT-TS2 C20orf96 PIGL ITIH4 ZNF275 RUNX2 MED7 PRR29 CS YPEL2 TNFAIP8 KLF2 EDEM1 FNDC3A LOC100132287 EPM2AIP1 MPHOSPH8 MAPKAPK5-AS1 ERAP1 LINC00663 KLF12 MT-TL2 LOC646762 UQCRHL
VPS36 ERCC5 ANKAR GMPPA MCF2L2 CXXC1 NIT1 ZBTB38 TERT CACNB1 PIM2 LOC100506127 KDM4C PPP3CC BLTP1 TMEM106A CPEB3 FNBP4 SUCLG1 MMP19 NEK3 RASGRP3 LOC100289561 S100PBP MOGS
PNISR ZNF674-AS1 USPL1 PRDM1 KBTBD7 GPATCH11 FAM186B ETV3L ZNF19 GPR179 POTEF DUSP28 ATP8B5P BTG2 HESX1 SUPT7L LYSMD3 SNORA5A UBA5 LYSMD1 SLC25A25-AS1 FBXL20 ATP11B FNDC8 SEC24A
NGLY1 SCPEP1 ZNF248 TTLL13 WDR88 THAP2 LZTFL1 RRM2 ZNF589 GHRL GPI CCDC69 PDIA6 PRDM15 PIAS3 BTN3A3 SRPRA STT3B RHEBL1 GOLGA8B ZNF652 CATIP LSM11 MTRNR2L1 TYW5
EOLA2-DT CLK3 SP3 MTRNR2L8 AFF1 MYBPC2 CRBN LOC728730 UFM1 SSH2 DENND6B EIF3K INSIG1 RICTOR NEMP1 VAMP4 FDPS GAPDHS ARGLU1 PCBP1-AS1 TLE6 PDIA5 RHBDD1 AGER GAB1
DAP3 ALDH1L2 TMEM38A GAS5-AS1 TTC28-AS1 DENND10 DCP1A SPATS2 DMTF1 TMPPE SLC9B2 LRRC37A4P INPP4A YBEY RAG1 TIA1 KLHL24 BGLAP ZNF217 MIR3064 LTB4R SLC25A20 UQCRBP1 XPC HYKK
ZKSCAN8 ABHD18 MIR17HG ORMDL3 SLC35F2 SP140 FAM185A ETFRF1 MT-TL1 SLC35E2B ZNF546 GOLGA8A UNC13A CFAP44 COX10 PFDN5 EBLN2 ACAT1 BIVM-ERCC5 SLC7A6OS LRTM3 XRN1 UPF3A RCBTB2 SNORA41
LOC100630923 SNORD44 TRMT13 KIF2A ATP5MC2 SCAMP3 AMPD1 TCAF2 CEP128 LOC374443 SNORA5B MRPL42P5 DENND11 ZFP62 MIR1254-1 ACAP1 SLC2A5 ENTPD1-AS1 HELZ LOC285074 DNM1P35 SEC31A LINC00174 LOC440434 UBXN4
ISCU PFKFB1 STAT2 TSSK3 CORIN ADD3 MIR423 FOXO3 ZSCAN32 MIR600 ACP4 DCAF1 ATG4A SEC31B LRRC37B PPWD1 UNC13B ELMOD3 INHBE DNAJC1 PABPC4 GATD3 ZNF767P LINC00652 CYFIP2
ZSWIM3 RBM45 LOC100507346 TXNDC11 THUMPD3-AS1 SNX4 INSIG2 LOC100289097 RPL37 LPIN3 LOC100289230 ACRBP NDRG2 ZFP36 HK2 MTRNR2L2 TP53RK FGFR1OP2 MAP1LC3B2 EIF2A ATF6 SNORD58B RBL2 PIGM TNFRSF10A
TMT1A MIR616 ARID2 DBIL5P APOBEC3C ZNF292 ARHGEF25 ITGB7 DGLUCY P4HA1 PLEKHA8 SNORD20 MT-TT SLC10A7 FP6628 LINC03124 ZGRF1 VRK3 SLC25A12 DNAAF4-CCPG1 CHD1L PMS2P3 NKAPD1 ASXL2 GMDS-DT
DNAAF10 KYAT1 ZMYM6 ZNF277 BNIP3L SPICE1 SH3BP2 SYNE3 MAP3K1 UTP3 COMMD3 ZNF740 ZNF175 EEF1AKMT3 GMFG SMG5 C1orf56 LRRC37A2 TEX19 PIK3IP1 PIAS2 GP6 MIR1279 SNORA63 PLXNC1
CCPG1 FCHSD1 GALT CEP97 ZMYM5 MIR3934 GCSHP3 NPIPA2 C2CD2L ZNF862 PSMB8-AS1 TTC33 SNORA71E SNHG33 EIF3L LOC100132352 JMY UPK3BL1 PRKAR2A-AS1 ERLEC1 HADHB LOC100506136 KIF9-AS1 IKZF5 ZNF2
PTK2B HSD17B8 LENG9 RPRD2 CKLF-CMTM1 KMT2E KIZ ZNF691 MBTD1 HSPA13 PGGHG ANKRD24 METTL16 ANKRD36 STPG3-AS1 LEMD3 GNB3 TRIM66 LMAN1 ST3GAL5 CELF6 LTN1 SRPK2 SOAT2 ADM5
SLC25A23 PCF11 SEC23B ANKRD10-IT1 ZBTB43 MIR324 TET2 GPR155 TDRKH FAM193B ZC3H12C DENND1B GABPB2 PECR RNF125 ITSN2 WHRN MYSM1 ACSF3 UBE2Q1 PRKRIP1 LOC100506548 NFIL3 SAMD9 LOC143188
RPL32 LARP1B ADCY10 CKLF PPIL3 MED23 PET100 FAM156A HELB SCLT1 CDNF ZSCAN22 ASPRV1 MTDH DYRK4 ARHGEF12 DENND2C RBM33 DDHD1 AKNA RASA4CP PLCL2 ZNF407-AS1 GAS6-AS1 LOC728743
HLTF YAF2 UBE2J1 ZNF397 PIKFYVE INE1 COMMD3-BMI1 NACA TUT4 DIPK1A ZBED6 BMI1 MYO15A MARCHF8 ITGAX RNF123 SEL1L UBE2E1 NUP210 LINC00921 METAP1D EFNA3 ATM APH1A TMEM186
L3MBTL1 RANBP6 MT-TS1 ASH1L GORASP2 LINC00471 ZSCAN30 MXI1 COX7A2L RPGRIP1 PUM2 RPS11 POFUT3 TSSK4 PIAS1 ZNF543 CCDC28A RBM6 ACVR1C UAP1 RPSA2 MIR3916 TENT5C MTND2P28 REP15
IL23A RSKR NPIPA3 SAMD9L SNORD19B CBY3 HVCN1 MAP4K1 SNORD16 SEC11A TPI1P2 CNTNAP1 CTSK MYO1F ACTMAP ALG2 ZC3H12B ZP3 SNORD47 LOC100506114 KAT6B ZNF564 RETREG3 PMS2CL MGC16142
BOD1L1 PYGM EAF2 SNORD2 ABHD13 MT-TH POLR1HASP VDR BARD1 ZNF17 ARID4A USO1 BPTF LOC100505620 KIF21B CDON LOC100506634 PMS2P2 TMC6 IL27RA DOCK11 ERP29 PTGR3 SPCS3 CD74
PPP1R2B KBTBD8 TRIM69 SUGP2 NCSTN LMBRD2 RPS7 GRIPAP1 SLC30A5 NOAZFP RWDD2A GPATCH8 NUCB1 RRAGD MT-TF LOC286437 ZNF267 DCP1B MIR4271 ORMDL1 SPDYE1 RPL34 SUZ12P1 COG3 MAN1A1
SNORD63 SNORD19 HSF4 PRR7-AS1 MRPL45 CCER2 ANKRA2 AHSA2P AMT TMC8 INTS6-AS1 BBS12 CAMKK2 ZNF276 RUFY3 MRPS5 RPL19P12 SYVN1 MDS2 LOC100287049 MB21D2 GDF9 LOC653712 SH2B2 MIR4258
LOC220729 BDP1 PDCL3P4 TUT7 CEP68 ANKRD44 LOC100507291 TOB1-AS1 MAP3K15 PTCD2 UBE4A LINC01134 VAMP1 LRP2BP TMC3 KRAS TRAF6 BMS1P4 ZSCAN20 SNORD76 DPY19L2P3 STK10 NACA2 CNOT2 PURA
PLEKHO1 CCDC163 NPRL2 ZZEF1 WIPF1 SCAND2P BIRC6 DNAJB9 LOC338667 EID2B MDH1 APOBEC3A SND1 ARL14EP MT-TA ARL4C PRX LOC100508329 MXD1 ATP5MG SNORD14E CEL SNRK HIBCH C11orf71
NXPE3 PLD6 SLC27A5 NSMCE3 NKTR PPP2R1B MST1P2 RUMY4 RPL35A ZNF587 CATSPERG PAPOLG CCDC7 LINC01963 CLDND1 KMT2E-AS1 DEDD LOC100130357 HLA-H MIR1248 STT3A GOLGB1 INTS6L FAM86HP IMMT
SLC33A1 EIF3J-DT IFT172 MATCAP1 OXCT1 ALOX12B ENO3 WASH3P HADHA FASTKD3 STPG3 WDR59 INTS6 UBN2 ADCY10P1 ZMYND10 FGD4 PRRC2C NPIPA1 FHIT NCOA2 KLHL9 LOC100129917 CHSY1 SNORD14A
LOC284023 ZNF600 TMF1 LDHAL6A SNORD78 SNORA9 PCDH12 PPP1R2 TMEM208 ZDHHC17 PLCG2 ERICH1 DELE1 LOC100506473 DMXL1 PIGN LOC728323 HLA-J MIAT CSPP1 CCDC88C TIGD4 U2AF1L4 NUF2 PHF21A
TAP1 SLU7 FCMR KIDINS220 MED12 MIR3654 SYNRG KIF5A NCAPD3 PMS2P4 ATP11C HNRNPA3P1 SLC13A3 TMPRSS9 EGR2 RFTN2 HCLS1 KLHL20 B2M NDUFAF7 TMEM225B RNF170 ADA DGKE FLCN
EOLA1-DT ATP8A1 ZBTB11 ZNF92 BTBD18 TEFM PKLR SSR3 MIR2110 CACNA1A MARS1 SOS2 PLA2G4C MBD5 ZCWPW2 GNAT2 RHOQ TAF1L KLHL3 CDKN1B GHDC SERINC4 MACO1 TARS3 ZNF581
ALDH9A1 ERC1 PTCH1 LOC100131691 MTMR10 RAB24 FOXO4 SHMT2 ALG5 SPRYD4 MIR761 ARFGEF2 OS9 HYCC1 ETV3 CFL1P1 CCDC191 MKRN2 SNORA67 PILRA MT-TV KDM5B VAMP2 RPS27 PDHA1
CASP3 CYP2D6 ARMCX3 ZNF253 LINC00324 RIC1 RNF181 CCDC159 AGTPBP1 POC5 C21orf91 ZNF436-AS1 ARRDC3 ZNF497 TGDS MIR1204 ZBTB3 SCNM1 C21orf91-OT1 MIR3614 MLLT10 KLRA1P OGA C2orf68 NUAK2
JAK3 SNORA81 C3orf52 SNORA21 NOMO1 ENTPD1 PCCA HBP1 PREPL TNFAIP8L2-SCNM1 CAPN7 COX7C MIR106B ALG1L2 WDR54 SEC24C LOC100506379 NHLH1 MYO1G FBXW7 CHAD ZNF417 LINC01004 RPS10P7 TIMM23B
HLA-DOB CPSF6 BCAS3 LOC407835 ANKRD33B PCMTD1 SH2D2A ARCN1 CDK8 LOC729603 SS18L2 ELP2 ZNF304 GNRH1 C3orf38 TCF4 MT-TP OTUD5 RNASEH2B GPR19 SEPTIN7P2 NAPA-AS1 GCSAM TDRD3 LINC00987
LOC100506469 SNORD35A ANKRD10 STRBP CBLL1 TNFRSF1B STK17B SLC35A5 MT-TG MARCHF1 AFTPH GNG3 LOXL4 CLDN15 SH2D3C FBXL3 RFESD RPL15 ATG2B RNF214 MYO18A DDIT3 WBP1 GPATCH1 KBTBD3
DENND5B KCNAB1 MLLT3 PMS2P5 LOC730101 BCDIN3D-AS1 METTL25B FAM162A MOB3A ITGAL CWC25 MAT2A LOC100506538 PLA2G6 KCNAB3 IFT20 DENND4B LOC100287497 WSB1 CFAP45 MAP3K14-AS1 MALINC1 DNMT3B ZNF674 LCORL
FRAT2 AKAP13 IMPDH2 CATSPERD SIMC1 ABCA5 SEC24B POU2F2 SNORA7A MRPL9 ANXA6 UBR5 LOC100093631 SLC12A4 KMT2A GOT1 BACH2 WDR19 ALG10 CPT1B ASB3 ROCK1P1 ZNF75D LEAP2 ZNF182
RNF103 MT-TK MED13L IL10RB-DT ADAM1A PPM1K C17orf100 TRAF5 PUS3 MTERF4 SLC7A6 DOK3 ARFGAP3 NEB ADORA2A-AS1 THEM4 PABPC1L ZBTB1 GPR75-ASB3 INPP5K CHST15 FCER1G CYP2D7 RPL3 CTAGE7P
DRAM2 CRYGS SOWAHD FBXW8 ARID3B QRICH1 NDUFB3 HDDC3 TAF4B IQCB1 VMAC BRWD1 POM121 HOMER2 MIR4461 SSBP2 KANSL1L ZNG1B XPO4 SEMA3G LOC100289511 TRANK1 CAMKMT TIPRL NEMP2
TSC22D3 ZNF780B RPL41 SUPT20H CEP164 FAM227B SUOX SNORA68 PRDM2 TBCC BRAF NUFIP2 TOP1P1 RPL4 ADIPOR2 CPNE5 UBASH3B CEP152 COPZ1 NUDT2 ZNF844 LAT ERVK13-1 SNORD69 POPDC2
ARID5A CFLAR-AS1 MTHFD2 SEC63 ASB14 NKAPP1 RAB30 SCARNA15 FAAHP1 SNORD38A VCPIP1 C1D PCM1 PITPNC1 MCM3AP-AS1 INTS3 AKAP6 ZNF708 EDEM3 BCS1L C8orf44 EMILIN3 PCGF1 ZNF398 LOC100506459
LOC100506551 SNORD77 STRADA ZNF510 LOC100507599 HDIP1 KANSL2 LOC284009 SYNGR3 NSA2 TNFSF9 SACM1L PM20D2 ATP6V1E2 ALOX12 ZNF12 ZNF23 FBXO33 LOC100508782 OXSM WRN PPTC7 ALG10B LINC02210 ATXN7
CNOT9 SLC4A1 SHPRH TERF2IP GIN1 RPL19 GNA13 AARS1 HROB WDTC1 DARS2 LOC100130856 KCTD18 FRMD6-AS1 LOC100506804 CCDC39

Gene set: AMO-1
cell line derived from haematopoietic_and_lymphoid_tissue (Cancer Cell Line Encyclopedia)
